microRNA set: Arhgef26
Species: Mus musculus
Database: miEAA, miRTarBase mature

microRNAs (2):
mmu-miR-26a-5p, mmu-miR-362-5p
